Organism: Schizosaccharomyces pombe
Source: Gene Ontology annotations
Aspect: biological process
Evidence codes: IEA electronic annotation

Genes annotated directly (2):
- sib2 (ornithine N5 monooxygenase): involved in, IEA
- sib3 (siderophore-iron biosynthesis protein): involved in, IEA

Further genes annotated to more specific terms (1):
- sib1 (ferrichrome synthetase Sib1)

GO term: siderophore biosynthetic process
The chemical reactions and pathways resulting in the formation of siderophores, low molecular weight Fe(III)-chelating substances made by aerobic or facultatively anaerobic bacteria, especially when growing under iron deficient conditions. The complexes of Fe(3+)-siderophores have very high stability constants and are taken up by specific transport systems by microorganisms; the subsequent release of iron requires enzymatic action.
Identifier: GO:0019290
Synonyms: siderophore anabolism; siderophore biosynthesis; siderophore formation; siderophore synthesis
Parent terms: is a siderophore metabolic process; is a nonribosomal peptide biosynthetic process; is a secondary metabolite biosynthetic process
Child terms with annotated genes: hydroxymate-containing siderophore biosynthetic process (3)
